Gi/o-coupled serotonin receptor activity
Drosophila melanogaster, Gene Ontology annotations

Combining with serotonin and transmitting the signal across the membrane by activation of the Gi/o subunit of an associated cytoplasmic heterotrimeric G protein complex. The Gi/o subunit subsequently inhibits adenylate cyclase and results in a decrease in cyclic AMP (cAMP) levels.

Identifier: GO:0001586
Synonyms: 5-HT1 receptor activity; serotonin receptor activity, coupled via Gi/o
Parent terms: is a G protein-coupled serotonin receptor activity
Aspect: molecular function
Evidence codes: NAS non-traceable author statement

Genes annotated directly (2):
- 5-HT1B (5-hydroxytryptamine (serotonin) receptor 1B): enables, NAS PMID:11282322
- 5-HT1A (5-hydroxytryptamine (serotonin) receptor 1A): enables, NAS PMID:11282322
